GO term: heparan sulfate N-deacetylase activity
Species: Macaca mulatta
Database: Gene Ontology annotations
Description: Catalysis of the reaction: H2O + [heparan sulfate]-N-acetyl-alpha-D-glucosamine = acetate + H+ + [heparan sulfate]-alpha-D-glucosamine.
Identifier: GO:0102140
Parent terms: is a deacetylase activity; is a carboxylic ester hydrolase activity
Aspect: molecular function
Evidence codes: IEA electronic annotation

Genes annotated directly: enables, IEA (4):
NDST2, NDST3, NDST1, NDST4
